Cell type: Spermatozoa
Species: Homo sapiens
Database: PanglaoDB
Organ: Reproductive
Germ layer: Mesoderm

Other markers (9):
SLC31A1, GPR55, PRKAA2, ABHD2, ODF1, ABCA1, LDHC, HSPA2, HVCN1
